# HIPK2

Organism: Homo sapiens
Source: Enrichr library KEA 2015
Set type: substrates of a kinase
Resource: http://amp.pharm.mssm.edu/Enrichr

Genes (14):
SIAH2 ZBTB4 HMGA1 TP53 CBX4 STAT3 CDKN1B CREB1 MECP2 PML RUNX1 CTBP1 PAX6 PDX1
